GO0090286 cytoskeletal anchoring at nuclear membrane
Mus musculus, miEAA, miRWalk GO mature

microRNAs (3):
mmu-miR-425-5p, mmu-miR-15a-5p, mmu-miR-9-5p
